Organism: Homo sapiens
Source: ChEA3 tissue library, osteoblast
Content: genes co-expressed with the factor in samples of this tissue

Co-expressed genes (300):
BAG5, OPN1SW, ABCB10, ALG10B, ELMOD2, WDR47, MSANTD3-TMEFF1, ZNF92, BPNT2, PGGT1B, PIGA, HOMER1, FBXO28, DPY19L1, TOMM20, MBTPS2, RANBP6, PICALM, FEM1C, BZW1, GLYAT, ACBD5, C2orf69, HLTF, PDIK1L,
RP4-657E11.10, SUCO, MTPN, UBE2G1, SELENOI, SLC16A9, RNF32, TMED7, PLEKHF2, KIF1B, MFSD8, SIRT1, CCDC47, LEMD3, ZFP1, USP7, RP4-756H11.5, LTN1, SMARCAD1, ZNF678, CEP120, NAA25, GALNT4, FAR1, EXOC5,
IBTK, NUP58, TOMM70, GZF1, KLHDC10, TUBGCP5, CASD1, ARL6, RMI1, AGPS, ZNF107, PJA2, CREB5, ZNF569, PREP, GPATCH11, RAB6A, TFRC, VLDLR, GRSF1, SOCS6, APAF1, PBRM1, UBE3A, CTCF,
ZBED8L, SPTY2D1, SLC30A9, CHSY1, GTF2A1, IARS2, SMAP1, AGFG1, RRN3, TMX3, FRYL, UHMK1, KDM7A, MAGI3, CCIN, HSPA13, TUBGCP3, PUM2, CCNY, YWHAG, RPS6KA3, MARCHF7, PPP2R5E, CAMSAP1, CUL2,
DCK, MTMR9, CCSAP, FBXO45, SPRY3, GPR180, CEP170, LNPK, PTAR1, MAPK1, TICAM2, LRRC40, LMAN1, EIF4G2, GUF1, ZKSCAN2, BIRC2, AC069282.6, ZNF443, DGKI, CHD1L, NUDT12, GOLIM4, TMTC3, MMGT1,
GOLT1B, RNF122, EXOC8, OTUD6B, ADNP, ZNF770, MTMR7, CHML, SLC36A4, STX2, ARFIP1, ZBTB6, XXBAC-BPG541D20.6, XXBAC-BCX360G3.2, XXBAC-BPG554J19.2, AZIN1, GALNT7, GNPDA2, EPRS1, CAPZA1, PAFAH1B1, METTL4, CDC50A, ALKBH8, THAP12,
SMAD5, RECQL, MTMR12, ZNF14, LMBRD2, BCAP29, GNAI3, FAM171A1, TRUB1, CCDC88A, SLC22A16, XPO4, AGPAT5, CDC73, DERL1, QSER1, CDH12P2, RAB10, TGFBI, CEP135, GPAM, PUS7, RP11-381E24.1, RSBN1, NAV1,
CRYBG3, ZNF823, STK39, UAP1, TAF9B, FLNC, ARMC1, YWHAZ, SLC35B4, BMPR2, UBA6, B4GALT4, KLHL28, PIBF1, NFYA, C18orf54, KAT6A, GNPNAT1, FANCM, ZC2HC1A, CDYL2, TM9SF3, HOOK3, ASAH2, KBTBD2,
RCOR1, UBE3C, GNB4, FSD1L, CALU, RAB14, LIN54, GRB10, DNAJC3, ZBTB14, FASTKD2, MAPK6, BCLAF1, TNPO3, ZNF433, POLR1F, IQGAP1, GALNT18, BMI1, MAP3K2, UBA5, MGAT5, DOK5, JAM3, CNOT8,
C10orf88, EML1, ZNF518A, RABL3, PAK2, MGAT2, ZNF146, CREB3L2, EIF3EP1, CTD-2027I19.2, CWC22, AKAP11, VANGL1, CLOCK, ATP7A, EMC1, LRRFIP1, KLHL9, UBQLN1, ZBTB11, ZNF507, PTHLH, SLK, PANX1, SLC25A40,
RAPGEF6, ZNF354C, USP14, ZNF700, GRB14, HS2ST1, KRAS, WDR41, XYLT1, CBFB, LRRC8C, C14orf39, PRDM10, ANO6, CUL5, TMED10, GET1, TXNDC5, DNM1L, SEC61A1, SSR1, SLC2A13, TAF5L, SLC10A5, MTX3,
ZNF551, IREB2, CAPN2, NGLY1, WNT9A, CAMSAP2, RIF1, FAM168B, XPO1, IPO8, YY2, WDR82, PEG10, QRFP, PDS5B, POGLUT3, ARFGAP3, GTF2H3, KCNIP4, API5, DCTN4, PURB, POFUT1, CCNT1, AP1G1

Transcription factor: ZNF180 (zinc finger protein 180)
